# 3-dehydroquinate synthase activity

Organism: Aspergillus nidulans FGSC A4
Source: Gene Ontology annotations
Aspect: molecular function
Evidence codes: IEA electronic annotation

Catalysis of the reaction: 7-phospho-2-dehydro-3-deoxy-D-arabino-heptonate = 3-dehydroquinate + phosphate.

Genes annotated directly (2):
- aromA: enables, IEA
- ANIA_06403 (sedoheptulose 7-phosphate cyclase): enables, IEA

Identifier: GO:0003856
Parent terms: is a carbon-oxygen lyase activity, acting on phosphates
